Gene set: 16433906-Table1
Species: Homo sapiens
Database: Harmonizome dataset GeneSigDB Published Gene Signatures
Study: PMID:16433906
Link: http://genesigdb.org/genesigdb/signaturedetail.jsp?signatureId=16433906-Table1
Set type: PubMedID
Association: gene-PubMedID associations by PubMedID of publication reporting gene signature
Measurement: association by data aggregation

Genes (24):
MAP3K14, FRK, CDKN1C, MAP2K2, ACVR2B, WT1, EGFR, IL11, ELF3, NODAL, CNOT3, CDKN2B, BCL10, CDKN1B, TGFB1, ITGB2, TNFSF15, CHD2, FGF5, PPBP, MAP3K12, SYK, DUSP10, TARDBP
